# HOXC8 (homeobox C8)

Organism: Homo sapiens
Source: TFLink, small- and large-scale evidence

Targets (2548):
DNAJB4, NIT1, ERCC4, VGF, CD55, HIKESHI, NANS, ATAD2B, ARFRP1, PPP2R3B, BPNT1, MSRB1, RBSN, SORBS1, CXXC5, ESYT1, ZFPL1, GGA2, PRR5L, ANP32E, NAA20, RPL31, SFSWAP, SUPT4H1, AAMP,
DALRD3, DDX5, GEMIN2, B3GAT3, CDK12, APEX2, ARG2, VKORC1, GLYCTK, TMEM223, PREPL, LAMP3, NOL8, SON, TTK, EIF3M, PTK2B, ANP32A, MAF1, ARHGEF7, CDK13, LIG4, MARCHF3, NIPAL1, FIGNL1,
ARMC2, TRAP1, NUDCD2, DNAJB14, ZNF584, PIERCE1, BCL2L11, GGA1, FBRS, ZDHHC13, CLK1, RPLP0, TMED2, ENPP3, DCXR, CDK16, CENPM, PAK6, DLX1, NAXE, TAX1BP1, TMED8, ARL15, PRR4, PRRC2A,
VTI1A, NHLRC2, DOP1B, ZNF181, ECHDC2, MYO1E, GDA, SGTA, RNF216, TXNDC11, SLC38A2, SDF2, MEST, MOV10, FBF1, GFM2, HACL2, RNGTT, UCKL1, IRF3, SH3RF2, ZNF263, NDUFS6, ANKRD17, MALSU1,
KIAA1217, CACNB3, TRAPPC5, CD109, RELL1, SNX11, NYAP1, TTC9C, RAP1GDS1, CCT7, RPA1, CMBL, ARHGAP19, CUTC, POGLUT1, MASP2, LARS1, ACTR3C, CALM3, BBS2, METTL25, MAP3K12, ATM, SLCO2B1, BTBD6,
TIGD4, PRRC1, KIFBP, ARFGAP2, USP30, RUVBL1, ZNF862, L2HGDH, VDR, TMEM182, CYRIB, RAD52, AP3M1, ZNF121, SUDS3, MSH5, RPLP2, ISCA1, ULK4, B9D1, SPATA7, C11orf98, USP19, PYM1, CCNB1,
CYTIP, CBX8, RAB11FIP1, FKBP11, RAD54B, FGD6, NAA16, ALDH1A3, AAK1, OLA1, ERAP1, RPL32, SPNS2, PIDD1, H2BC11, NUTM1, NT5C3A, NAT10, SLC39A1, LPCAT3, CNP, DRC4, NR1H2, MRPS10, ATOX1,
GOSR1, FAF1, MPG, PRDX5, HDHD3, COX11, KCTD18, TXNIP, MITD1, JMJD7, ASAH1, RTF1, STX12, DHDDS, ATXN7L3, TULP3, NDUFA3, UBE2G2, PRMT5, CCDC192, TBC1D23, GPSM3, RTRAF, PNPT1, GCN1,
ATIC, WASHC3, GMNN, RAD54L, KALRN, RIC8B, EPC2, SCLT1, NR2C2, AARSD1, DNAJC10, ABHD14A-ACY1, ACSL1, ZNF593, TRIAP1, COX8A, PSMD4, PPP5C, MSMP, DUSP12, S100A16, PPP2R1A, WARS2, ATXN2L, PPP1R26,
NUDC, UGDH, NDUFAF4, EME1, RCOR3, TNFAIP1, EMX1, CLDND1, NSA2, DNMT1, SLCO4C1, RNASEK-C17orf49, AARS2, HOXA6, USP39, TMCO1, POC1A, JADE2, EIF4A2, C18orf54, CTR9, ZSCAN2, SMTN, CCDC34, ANAPC16,
ASCC1, COMMD1, OSBPL9, TMEM143, XRN1, BTBD1, CFAP43, SFN, GGNBP2, CIAO2B, ARL3, DNAJC25, USP15, GFM1, LRFN4, LDHA, CDK2AP2, LRRFIP2, TMCC3, TMEM62, MAP3K5, SLC12A6, CIAO3, YWHAZ, ZFYVE27,
NABP1, SHMT1, SOS1, DHPS, SMPD2, SLC16A13, CALM1, UNC45A, DPP8, SLBP, DSN1, PPFIBP1, TUBG2, NPDC1, BMS1, HDHD2, RAF1, RAB5B, SKA1, ARFIP1, ANO6, PPP2R5B, OCC1, NDUFS4, ECI1,
PAK2, PLEKHG5, PAWR, USP53, CDH11, CEP350, EFTUD2, SLC71A2, FAM53C, TMEM205, ZBTB20, RHBDD2, ALAD, BCAT2, SIKE1, GABARAP, GMFB, PAXBP1, GTF3C6, ANAPC7, PLEKHF2, NME2, CBR1, CORO7-PAM16, ZNF639,
NRBF2, BRWD3, STARD6, RBBP8, MAZ, DDX3X, AKR1B10, TOGARAM1, HS3ST1, ZNF337, KLHDC4, SETDB2, PTGFRN, NME7, H2BC26, TXN2, BFAR, ZFAND4, GFUS, TRIB1, FAM133B, ATP5MC2, PLPBP, PDE6D, ASNS,
IL17RB, ARL6IP4, TBCA, RUBCN, DDA1, COPS5, ETFBKMT, KIF9, PGAP2, TRIP6, TARBP2, ERO1B, RC3H1, SF3A3, PNRC2, ABCD3, TPGS1, AAAS, RND3, POLR3D, POR, WSB2, NUMBL, PTBP1, MACC1,
TWSG1, KPNA3, TIAL1, PHF12, OFD1, AP3M2, BCL2L12, ANTXR2, UQCR10, ARHGAP32, SLC12A2, RRP12, PRKCI, RBM7, NBPF3, TMEM177, SGSM2, SQSTM1, KRIT1, STYX, UMPS, FABP5, DNAJC17, GART, TRIM69,
CNDP2, PGAM5, FSIP1, PTPN18, TP53BP1, KLHL18, MEMO1, C16orf46, PRPSAP1, GALE, CBLL1, HOXB9, MBD4, TMEM80, MARK4, MRPL20, CHMP1A, ABHD17B, HSPA8, TAF2, ZNF219, TMEM18, WDR59, WDR55, TRMT112,
ZDHHC12, MARK2, NFE2L1, TMEM170A, IFT88, NDUFV1, NANP, ARL6IP5, NBPF1, NOB1, RPL14, TGFA, MAP6D1, SRI, FAAP20, PSTK, KDM8, SLC39A4, MCMBP, SUFU, SESN1, FAHD1, AKAP1, HSPD1, ZBTB43,
RPS12, ARHGEF12, PANK2, MON1A, GPRC5C, BRK1, SLC27A4, KPTN, PGM2, ZBTB21, DPP9, ATP1A3, NME1, CTTNBP2NL, NRAS, EGR2, NXT2, SYNJ2BP, CCT8, DRC3, ESRP2, NBN, CCDC28A-AS1, SLC9A3, TRAPPC2,
WDR43, TTC1, NSUN4, CREB3L4, TMEM120A, SLC25A3, ACTN3, POLB, MYH9, NOD1, FAM185A, NFS1, TRNT1, STK26, ZNF384, TAS1R1, DDX42, MUS81, TSTD3P, ZNF821, DTYMK, CCPG1, UTP18, UBE2D2, AHCTF1,
H2AC21, LRRC49, SPG11, ZNF589, TUBA1C, LRIG3, SNRPD3, GADD45B, CD164, SAP18, SLC25A42, MYG1, VEZT, STARD10, B9D2, TIFA, ZNF410, PHF20, NAA38, ZFP91, CUL4A, TMEM123, PCID2, NAPA, PPIG,
RASSF6, FAN1, TNIP1, MTHFD2, PTPRA, SNX5, ZNF709, NFATC2IP, KLHL23, C3orf38, RAB30, CARMIL1, KRT80, SCRIB, TNPO1, OPLAH, C11orf24, AP4M1, SPRYD7, RNF40, HOMER1, COXFA4, LAPTM4A, ERVK3-1, SF3B2,
MAU2, FANCA, INO80B-WBP1, FAM156A, HOXD8, PCBP2, TMEM250, GTSE1, GBA1, IGF2BP3, RPS23, CDC25C, DHX15, ABHD14B, WBP2, STARD5, RPL6, NUP85, DUSP6, TAGLN2, CCDC163, DUS4L, DHX40, CCAR2, SH2D2A,
TMEM209, RAB11A, TRIM47, THAP10, ZNF74, DSE, ZMPSTE24, CPOX, SEPTIN8, NHP2, UBL7, ZNF326, RBBP4, CEPT1, KMT5A, CCDC97, MCM2, MATN1, HNF4A, EPHX2, BTNL8, ATPAF2, WDR83, PSMB8, GLUL,
GSTO2, MARF1, PRR14, CCNY, SIPA1L1, SCRN3, GLRX, C14orf119, PPIL6, VPS39, INO80B, SMYD4, MRM2, CEP112, MYL6B, SLC1A3, ITGB1BP1, MYL5, ZC3H15, CLDN6, COX7A2, KRT8, PTOV1, CPAP, C11orf71,
ZSCAN26, BLVRA, RILPL2, PRMT2IP, GLG1, COQ5, ERBB3, SPHK1, PPFIA3, TTC3, CDCA3, RBM15, PRKAG1, G3BP1, SYVN1, NRL, H2BC12, DDX39B, PLK4, TM9SF1, RPUSD4, TBC1D19, SGSM3, IDI1, ARHGAP40,
VAPA, IER5, WDR83OS, PEX3, ZDHHC6, MNX1, CAPN15, TMEM41A, XXYLT1, STYXL1, MRPS31, INAFM1, BIRC5, SCO1, ATAD3A, RPS6KB1, SLC1A5, P4HTM, S100A11, FZR1, TRIM9, EIF2B2, CCDC174, ANAPC1, ARHGEF17,
FAF2, ATP5PO, ANKS3, LAMP1, PHF1, RPE, PEX39, MRPL32, GSK3B, POLR1F, TMEM52, COX4I1, CANT1, SMG9, TBC1D32, DNAJB8, PYROXD2, USP12, MMADHC, SOAT1, APBB2, UQCC4, TRIM27, SOD1, MDM2,
ZNF76, COMMD10, SYT12, TARS2, PSMC4, PRPF31, TIMELESS, LYRM2, TAMM41, SNRPB2, EDEM2, TIMM22, FDX2, MFSD8, ARRDC1, SP7, DHX16, CDC26, COG8, ASMTL, SEC22B, WHR1, BMP7, USP42, ACTR2,
TSN, PTPN21, HSP90AA1, NAPRT, CERS6, DPYSL2, SNAPC5, UBXN2A, AKAP9, AFG3L2, SNX3, TTC22, GID8, ESCO1, FBXO4, YIF1A, SLC39A9, ASL, LTBP4, IGHMBP2, IQCN, PLEKHG2, GTF2B, AMD1, SCP2,
ZMAT5, ABCB9, TMEM232, TRUB1, IMMT, IER5L, POT1, NUP98, CTSD, SLC39A6, NKIRAS1, HSPA5, CCNT2, MYL6, EEF1AKMT2, CCDC28A, TTC13, TRMT5, TXNDC17, LATS2, TSNAX, ZC3H4, PPIB, CCDC47, COX7A2L,
TRIM38, DCAF7, KIF3A, MACIR, DNA2, NRSN2, GRPEL1, FARP2, FYTTD1, CREBL2, TSPAN17, PCM1, HSPB9, MSL2, RNF115, TSLIG3A, THRA, APH1A, NUDT5, MARCOL, TFPT, ACYP2, ZCCHC24, SPACA5, RPL39,
ST6GAL2, CA11, RAB21, SPTLC2, C6orf136, ECE1, KMT2A, PCF11, OCEL1, HACD2, OGG1, ATF7IP, UQCRQ, ZFYVE26, NUDT1, RPS10, LRRC56, VCPKMT, ABT1, DCP1A, SLC27A5, MPV17, RAB11FIP3, NCR3LG1, PCYT1A,
EBAG9, THEM4, ZNF184, TIPARP, CYFIP1, NXNL2, TNFRSF10A, PSMC6, ZNF138, ORMDL1, MGAT2, ARL6, TRIM2, CIAO1, RPL7L1, C6orf120, MCCC2, YWHAE, B4GALT2, CTNNA1, FTO, SCAPER, NOC3L, TSLIG3B, SDE2,
MICU1, COPS8, C22orf46P, TNRC18, COQ7, EMD, SIRT2, BIN3, EIF6, VPS4B, ADAM15, TXLNA, ZNF92, HSD11B1L, CDK5RAP2, ABI1, NAMPT, DNAJC3, BUD13, SBDS, HMMR, MCRIP2, DNAJC4, ZNF785, RTL10,
CHMP7, CES2, BSDC1, PRPF38A, NUP155, EIF2S2, ZBTB26, ZNFX1, NIP7, UBE2N, EIF2B5, AMACR, VPS33A, COPS7B, HNRNPH3, ACBD3, ARHGAP27, IPO8, CCDC25, AFTPH, COX19, YTHDC1, ARF6, PHYH, PPP4R3A,
LRRC47, KLF5, ADAM9, RMC1, ADAT1, VPS35L, EZH1, GTF2H5, HSPA4, ABCA5, USO1, AFG2B, LAMTOR1, PPIA, TEX14, ATP6V1D, OGFOD1, TRMT6, DNASE2, STK40, PITPNM1, AP1AR, CDK5, ZSCAN29, CCDC30,
STARD3NL, RPP40, MDH2, PSMD3, ZFP62, HNRNPA1, SETD9, NDUFS3, MCRIP1, PTPN11, POLR2A, MUC1, LRRC8E, NFU1, RALBP1, TECR, HIGD1A, ERH, AHCY, COX15, CRTC2, CHMP2B, HIBADH, CYP51A1, ATP13A1,
MED20, LSM2, KIF22, NMRAL1, UBE2W, PIGW, ARL2, CGGBP1, PARL, STOML1, MRPL44, PDLIM7, APTX, PITRM1, PCNX4, PIPOX, CIAPIN1, GUCD1, HSPBAP1, MRPS12, COMMD8, TYW1, KLHL20, ING5, GRB7,
ELMOD3, TMEM169, PFDN4, ZNF292, YBX2, LIAS, COL1A1, ELP2, CCDC171, PML, RICTOR, TTC27, FBL, CABYR, SCAF1, TNFRSF11B, PRCP, ISG20, RAB23, RAD23A, DYM, USF3, MED22, SLC26A6, QTRT1,
NR4A2, SATB2, LDB1, COG2, GNAL, CCDC9, IST1, GNL3, LIN54, KHDC4, ASCC3, PARP3, ARL4A, NARF, SRSF5, RRP9, TRIM39, NEMP1, IP6K2, RGL2, MAK16, MATCAP2, WDPCP, RPL37A, DTWD2,
ANXA4, PTPA, KIF16B, MORC2, COX6C, STAG1, MIF, PEX26, LYPD5, MAP3K11, EXOC4, ING2, IFT122, MYLK3, ABCC3, PARS2, QARS1, SMAD6, DHODH, TXNL1, SLC38A9, KLHDC8B, SEC23IP, NAE1, GABPA,
ULK3, TTC14, MRPL24, RPS13, ZNF800, PRKRA, TLR5, SLC25A46, ERN1, SRPRA, TIGD1, ZBTB8A, NAPB, KCTD3, FAM76A, CATSPERG, GET4, INPP5K, CDC42SE1, CSAD, BORA, ADGRA3, CYP1B1, PARN, DIAPH1,
PPP1R11, ISG20L2, ACOX1, NDE1, TYW1B, CAST, GHDC, INKA2, COA1, LPIN3, EYA3, KIF21A, SPOP, ALG1, SKIC8, CCT4, TLCD1, RDM1, OPA3, POLH, RBMS2, DYNC1I2, ZNF324B, MFSD11, ANKRD37,
METTL2B, PPP1R21, ESYT2, TEDC2, HBEGF, FXR2, IPO4, STAT1, ANAPC4, UBOX5, ENSA, COPS7A, ACTN4, STXBP2, ACKR2, TPMT, POLD1, IL5, SLC26A2, SAMD8, IPO11, PDE5A, PPP2R1B, ASB3, BBIP1,
TRPC4AP, GGPS1, SKIC3, NOP2, ITGB5, SNX30, PALS1, MSANTD2, SNRPE, RAE1, ALG11, SPESP1, HYPK, TIMM50, ATP6V0B, RCC1, TNFAIP3, ZNF444, ARAP1, GATA6, ADAM17, DPY19L3, SARS2, MCM6, OAZ2,
CLIC1, DRG1, RAD23B, ITGB1, HR, ZNF823, PPP1R3B, CREBRF, G3BP2, MFN1, FLYWCH2, RBM47, RPL15, XPNPEP1, BCLAF1, EIF3F, ABHD13, TRAPPC3, DMTF1, WDR27, UBE2Q1, MRPL38, CCDC146, ZNF721, SELENOT,
PPA1, FNTA, SECTM1, H3C1, DNAJC27, CSRP1, EIF2S1, RAD1, IGF2BP2, CKS1B, KPNA4, NAA80, EPB41L5, GBA2, MOCS2, MCM8, AP4E1, TIMM10, COMMD4, COMT, RPGRIP1L, ENO1, GCLC, KMT5C, GADD45A,
CCDC88A, H2AZ2, GTF3C4, ICE1, C19orf38, NCBP2, ZNF778, SYNJ2BP-COX16, CDKN3, MRPL53, SACK1B, CRACR2B, LGMN, ALKBH7, TRIM52, RABGEF1, ZNF740, TOR1AIP1, MAPK7, NARS1, KATNB1, HBS1L, TLCD4, SEH1L, MXD1,
VPS53, KNL1, EPRS1, KIFAP3, GPN3, EPHB3, AEN, PKD1, LRPPRC, KCTD11, NPAT, PDIA5, TM2D1, CCDC137, SERTAD3, TMEM126A, AVPI1, PPP1R3E, NDOR1, EFHD1, ZFAT, ATP7B, CCM2, MAN2A1, CEP164,
ZSCAN25, DYNC2H1, MMACHC, ZNF407, HMOX2, PARK7, NPC1, GNMT, NCLN, COX14, PMS1, CHDH, WDR11, TEF, WWOX, WHAMM, SF3B4, EIF4E2, RNF170, DNAJA3, CKAP2, ATP5PF, BRIX1, TRA2A, ZNF182,
FAM3D, OGFOD2, GCFC2, H2BC4, PTGR2, CCDC61, VPS29, GINS3, TYMS, ZMYM1, POLR2K, ATP5ME, ASTE1, ZNF774, NUB1, UQCRC2, CHRAC1, NFX1, RNF13, DHX35, PIGP, SND1, TIPE1, RNMT, DNAAF8,
STRAP, SLC30A6, TJP2, EIF4EBP1, ARHGEF38, ATXN7L1, NUP43, STXBP4, ADAP1, SUCLG1, TTC5, KIFC2, SAMD4B, NUDT6, LMO7, GPATCH8, SLC25A12, CDC73, DNAJC24, SRPK1, ELP5, IMPDH2, MRPS30, AKTIP, VCF1,
RNF149, ATP5MJ, C18orf32, SRRM5, LCA5, FBXW11, WDR81, ESS2, CDKN2C, PSPC1, DCPH1, COMP, GDAP2, TBC1D22B, SLC22A4, PLEC, EIF3L, TMEM14C, ORC5, ZBED8, EPS8L3, NPY1R, FLT3LG, ACTR1A, MAT2A,
ZNF217, CLPTM1, HMGCR, LSM5, SPATA13, TMPO, NMT1, JARID2, MIA3, CHD8, PGAP3, DEAF1, UBE2Z, TSR1, RNF138, HSD17B6, USP32, ZBTB35, MRPS24, PDCD6IP, GATC, EIF3G, ERCC5, RNF151, ZBTB4,
RSRC1, HGH1, PCNA, ACTB, STEAP1, MRPL19, SYMPK, FOXP2, ZNRD2, STPG1, RHEB, TSG101, EMILIN2, NICN1, HSP90B1, GNB1L, NIFK, DXO, PRIM1, TULP4, RPUSD3, APBB3, PLPP5, FSTL4, VILL,
SDHAF3, SAP30L, EEPD1, ZSWIM4, GSPT1, NAB2, FAM168A, CEP57L1, CS, PSME1, F12, HOOK3, OSER1, QDPR, TMEM87B, DNMBP, B3GALNT2, SELENOH, MRPS2, SLC25A51, UBA52, GK5, TIMM13, CLK2, FBXL14,
MYO19, M6PR, GPX1, ATP8B1, CAPS2, EIF3J, YJU2B, ZNF665, CORO7, IFIT3, ZC3H10, IQANK1, C1GALT1, DAPK3, RRAS, FBXO28, ADNP, METTL16, KIAA0753, SEC61G, TRMT1L, PIERCE2, ADAT2, LMO4, DDX21,
FMC1, TRAPPC2B, USP3, OXLD1, RPS27L, LRRC73, NOC4L, LMAN2L, LEO1, SLC16A1, PARP6, RNF26, APAF1, EXOSC4, NCOA4, TRPM4, TMEM50B, PIP5K1B, YARS1, PIGU, KIF23, ACAD10, CLIC4, HMGA1, PLA2G4B,
GCNT3, GATAD1, PLAUR, RPL34, NDUFS1, CYP20A1, ITPRIP, COQ6, MBOAT1, WDR20, TMEM87A, SLX9, RAD50, MTERF4, CAB39L, HNRNPA3, PEX12, LPXN, EEF1A1, NEK11, MRPL30, SIAH2, ORC3, HDAC6, SUPT6H,
APOL2, CCDC177, TMED1, VPS28, DNAAF19, DCAF11, AMZ2, COQ9, FANCD2, DRG2, TSLIG1, RPS10-NUDT3, NDUFAF1, ZNF598, SUGP1, S100PBP, RFX2, NAA15, LIMK2, CDK7, RAVER1, HCFC1R1, SLC8B1, FARSB, SYCE2,
BICD1, ANKIB1, DDX39A, HRK, ATP5MF, KDM1B, ST6GALNAC2, EXTL2, MIGA1, PABPN1, VPS13C, UQCC1, DDX51, CRBN, KEAP1, CDK2, PPME1, CCDC59, HRAS, MDH1, KDM7A, GEM, CEMIP2, CACUL1, ITGA2B,
ETV5, C1RL, FNDC3B, SRRM1, TMX1, PACRGL, LTBP3, DBI, DMGDH, RHBDD1, TOPORS, MTFR1L, TMEM160, TCAIM, CHCT1, KDM1A, HNRNPD, CASP6, KAT2A, RPL21, FDFT1, ZRANB2, SEC24A, SLC4A2, GABPB2,
VHL, CTTN, PSMD7, THOC1, NUS1, GCSH, C8orf76, EHBP1, TRMU, ZNF770, C19orf73, LCORL, COA8, RPRD1A, DNAJC21, FOS, MPHOSPH8, POP1, USP21, STPG2, PAFAH1B3, MTIF3, DUS3L, R3HDM2, SHARPIN,
CACYBP, NDRG1, DLAT, PDZD8, PLXNB1, ADRM1, GUSB, TTC39C, MAP2K1, NT5E, PHPT1, BRF1, GATAD2A, C9orf85, KIF13A, SAE1, MZT1, EMC2, MCM7, RNASEH1, CCDC125, SPDL1, NFKBIB, MTFR2, PNISR,
CPSF3, ZDHHC4, TMEM91, CCDC112, CDK20, TMEM11, RACGAP1, HSD17B12, NR3C2, PMS2, WIPF2, STMP1, IMPA2, C6orf132, LRP2BP, LMTK2, CRAT, OSCAR, AHCYL2, GSS, P2RY2, BCKDHA, SERINC4, ALDH7A1, CIMIP2C,
THRAP3, PLPP6, SAP130, RNASEK, MICU2, LMTK3, YWHAB, SYNGAP1, EXOSC5, PLK1, NSD2, SHISA5, PDCD2L, PDF, TBL1XR1, CISD3, SLC20A1, TPRG1, ZBTB37, ARSK, XPC, RPL27A, SCYL2, KPNA5, TRIM59,
ATP5MF-PTCD1, WDR5B, ZFTRAF1, ASNSD1, PAGR1, ARRDC3, PAIP2, APEH, EPCAM, TMEM134, LXN, WDSUB1, RPS17, RIDA, MRPL21, RND1, CEP95, DIMT1, CARNMT1, SLC35D3, CCDC90B, UBE2M, FRG1, CD8A, PARD6B,
NUF2, SAR1A, ZNF839, CAPN8, ZC2HC1C, SCAF11, EIF2S3, GHITM, CFAP119, MYOM2, ILF3, TBL2, TIMMDC1, TPRA1, TMEM267, ATP6V1E2, WDR3, NCDN, P4HA1, PANK3, RPS15A, IDH3A, LEKR1, C2orf76, ARPC5L,
C1orf210, JAG1, GCAT, UQCR11, SPATA33, PRRG2, TOB2, COQ8B, JMY, UFC1, GATM, DNAJC25-GNG10, CHMP1B, IRF9, EIF2AK4, C12orf76, TMEM60, SH3D19, C2CD3, LGR5, RHOQ, SPC25, MRPL49, CALM2, CYSRT1,
FCHSD2, EIF2D, PCDH1, TSSK3, CERCAM, BNIP2, SLC38A6, ZYX, TAFA2, TMEM107, CMC2, ITPKA, HNF1A, GMPPB, LDAH, PPP1R15B, SGK3, SIL1, KDM4C, SRSF2, RPL7A, NOP10, GANC, DEPDC4, MAPK6,
MRPL36, BNIP3L, SCN4B, NLRP1, FAM227A, AMOTL2, SMARCA5, ATG101, TIMM44, ETV1, PIGT, ZBTB38, PDSS2, PIKFYVE, GAR1, POLR3C, GNAI3, REX1BD, GID4, ZFYVE19, BORCS5, NOP56, APC, IFT20, RFC1,
FBXW9, KIF2C, GPSM2, CGRRF1, NOL9, IPO13, EPHB4, ZFP36L1, PRR15L, MET, ATF7IP2, ATP2B1, ADIPOR2, SNX1, AHI1, GDF9, DIABLO, NDUFC1, GNS, HPSE, MGAT1, C12orf60, EML6, FAIM, EEF1B2,
TZMP1, LRP3, MVD, MOSPD3, KIAA0319L, CCDC157, HSD11B2, TMEM259, ANO4, DDX31, TFB2M, EXOSC6, TUBD1, GRK6, SHC1, IL5RA, PPP1R37, ASIC1, DGKH, PFDN2, AIRIM, MRPS18C, ATF2, TMEM105, POLM,
CCDC77, ODF2L, GLCE, TRAIP, ZFAND3, CCNL1, CD274, GPRC5A, IQCH, RAI14, ARHGEF1, ACTR3, GEMIN7, CDON, NUDT16, CBFB, TPD52L2, TRIM32, HYCC1, KLF16, TMEM9B, PGRMC2, PECR, PPP4C, SMARCD2,
ETV7, SPAG4, AHSA1, AK2, AIMP2, RBM10, STK11IP, GOT1, NWD1, PDE11A, KIF18A, HECTD4, HSPE1-MOB4, BLZF1, AKAP8, RPS15, RBP3, PPARD, MIF4GD, SLAIN2, KANSL2, METTL26, IRF7, IFT140, CCDC15,
RAD51D, CDC20, PTS, NDUFAF6, POP5, FAM13A, FAM220A, MYCL, AURKAIP1, PDE4D, POLD3, OSGIN2, MTSS1, SEC16B, FOXA3, TSPYL4, C4orf33, TANGO6, CLDN4, EMP1, EXOSC3, RILP, SPRY4, CCDC127, PRR14L,
MLF2, MANBAL, ELOB, SCAMP2, RAD51, USP22, SERAC1, PLK3, CNST, HUS1, PEMT, CENPP, NOL11, FBXO16, ZNF696, RPS6KA1, SLC44A2, RPL3, ZSCAN32, RNASE11, NUDT21, BYSL, PRPF4, EXOC8, REG4,
SWT1, ZFHX2, ATL2, ITGA7, BSN, EPS8, SLC27A3, HSPA9, SLC39A14, FRMD5, DGAT1, FAR1, RPL17-C18orf32, POFUT4, PFDN5, ABCA3, TNFRSF19, ZNF346, CD59, TPM2, HNRNPU, DRAM2, DAG1, RIC1, GOLGA3,
COX17, AP2M1, PBRM1, LRRC61, CNEP1R1, DDB2, EIF1, CYP2E1, RANGRF, THOC6, HMGN4, CLN5, SLC25A25, DCLRE1B, UIMC1, ABCF3, EIF4A3, TMEM217, ACKR5, MCOLN2, KRTCAP3, MRPL27, ZNF8, GINS4, POU6F1,
YAE1, SCAMP3, KLRG1, UBQLN1, TUBGCP4, PAFAH1B1, CDC6, CSTPP1, PGK1, RFX3, SYNJ1, CAMKMT, MRPS34, SAMD15, SLC35B3, GSTA4, PSMA2, UGT2B7, EMC8, UBE2D3, PYROXD1, BIRC2, CENPN, AP1S3, COL17A1,
GMDS, INO80C, ZGPAT, SLC35E3, FTSJ3, DEDD, ZNF174, USP1, SOX7, MDC1, RAB24, IER3IP1, IFRD1, DCAKD, DNAJB1, AP2B1, FAM81A, PPIC, KCTD16, SLC49A4, CNNM2, MLH3, YTHDF2, TMOD3, POGLUT2,
HAGH, MED23, MIMS1, POLR1B, MIDN, TAF1B, EFEMP2, ZNF786, INO80, DDIAS, GTPBP10, STK17B, TMEM14A, HMGN2, KIF7, DTWD1, FASTKD5, SLC35A2, TOR3A, ZZZ3, DPH5, IFT27, TBCEL, PTDSS1, NAGK,
EFCAB14, PRH1, MED29, CNTNAP2, RNF19A, HMCES, ARL2-SNX15, ZNF576, WAC, SPPL3, SART3, HSPE1, TIPIN, PSRC1, DTD1, MAPK14, DOP1A, RANBP3, TMF1, AGFG2, GALNT3, FLVCR2, NOSIP, CHD7, SLC12A9,
RNH1, FAM227B, RHEBL1, GPATCH11, RGMB, PIP4K2B, PRPF6, CDC123, CAMK2D, ANKRD46, KLHDC3, PRP4K, MBD3, NLGN1, DENR, GPAT3, WSB1, ADCY7, ALDH6A1, CERS5, PPM1D, HYKK, KITLG, C2orf15, ABCA7,
PTCD3, WDR75, DBP, SZT2, TSGA10, ARL1, TLE3, PSMD13, MDM4, IRGQ, H4C1, CFAP210, USP36, PSMB9, INF2, PTCD1, HES1, ARHGEF39, MDP1, SECISBP2, NIPAL3, RMDN1, METTL15, FAM161B, NDUFB3,
PSPH, RC3H2, DHRS7B, HNRNPR, LRCH3, TDP2, MBTD1, CENPF, TSNAX-DISC1, ZFAND1, PINX1, ASTN2, SNU13, BAP18, MANF, TANC1, SCAMP1, YOD1, RPL13, MAPKBP1, STK10, FNTB, ANKAR, ZNF580, RPLP1,
PARP14, RUSC2, SLC35A4, FNIP1, CHMP3, SF3A1, CIPC, GPBP1L1, TMEM14B, PDIA4, SHOC2, IFRD2, CMTR2, CAPRIN2, ATP23, MZF1, MKNK1, SHROOM3, LIN52, DNAJA4, FOXP1, FSD1L, PCBP4, SCARB2, FERMT2,
MFSD1, MED26, RGP1, FAABTP, FAM91A1, RAB3D, BOD1L1, ASDURF, ALAS1, RNF103, ING1, TMEM161B, GPATCH4, ANKRD54, TMEM39A, ATG16L1, PAAT, RSPH3, PPM1N, MANSC1, XPO1, YIPF5, TSC22D4, SORL1, SLC30A7,
HOXA4, GOLPH3, SEC23B, FAM187A, DPM3, MEA1, CCT6A, IDH1, RSU1, ANKRD10, GLRX5, GABBR1, RING1, LTO1, USP35, DMKN, BFSP1, MTG2, HNRNPUL2-BSCL2, RAD9B, YBX3, SPINT1, MCCC1, RAD51C, EIF4G2,
METTL25B, BIVM, MCOLN1, KANSL1, ZNF687, ABHD16A, TMEM69, UBXN8, MIEN1, ADSL, MAML1, PPM1H, NACA, CMSS1, DBNL, MBP, NDUFS8, FIS1, TMEM127, TMEM203, BAK1, ZC3H6, OVCA2, TRIM35, HYAL3,
ELP3, KLHDC1, FIBP, SLC39A3, IMPDH1, BTF3, ACAT2, DSTN, BRAP, CD2BP2, ANTKMT, MRPS25, HSDL2, SH3BP5L, RNPS1, MYCBP, NEU3, NPHP1, TMEM131, PCNX3, SETD6, PCBP1, GAPDH, LINC03040, EXO1,
SPATS2, KTI12, KLHL28, PIK3R3, BTBD19, SYF2, PIGG, PLPP1, H2AZ1, FAM174C, HEPH, NCBP2AS2, AP5Z1, PSMC5, CIC, ERBB2, CDC14A, SBNO1, E4F1, PPP2R5C, SETD4, THAP8, RAP2A, NAB1, AP4B1,
VPS13A, ACAD9, CSNK1D, WEE1, ESRRA, ZBED5, PRELID1, RNF44, CKAP5, EGLN2, PJVK, PISD, TXN, RPL9, DYRK1A, KIF11, POLI, TRIT1, MYO15B, MGME1, APOOL, ACOT13, RABIF, WDR62, KIZ,
ERLEC1, CFAP36, ZFAND5, ZNF319, PAK1, SPRTN, ENDOV, LTBR, FBXL17, AP1M1, RREB1, MTNAP1, THG1L, CSPP1, H2AC12, HLCS, KDM4B, TIMM8A, TCF25, VWA7, SLC9A1, SPTAN1, RPS14, MBTPS1, CEACAM21,
BAG5, RNF145, FBXO30, EHF, FEM1A, COX18, KBTBD4, USB1, WDR82, ECSIT, NSD3, TMEM181, SLC20A2, TRIB2, TRDMT1, EIF3A, FGFR4, RAB40C, KLHL26, TOR4A, DGKD, ZNF25, THTPA, EPOR, INPP5F,
CARS2, PWWP2A, ETFB, RBM26, SYNGR4, NUFIP1, TOM1L2, ZC3HC1, TMED4, PEX11B, CCDC159, NAP1L1, ERCC1, RNF225, RPS4Y1, DHRS11, ST3GAL1, TRIO, CNOT4, RPS19, RHOF, U2AF2, TEX264, CNOT3, FBXO33,
RPL5, PTPN6, ARID4B, MATR3, PEF1, RGS5, SLC50A1, SFXN2, LIX1L, PHTF2, H2AC6, CYB5D1, ATAD1, FBXO41, ZNF564, DCLRE1A, LHX1, FAU, RBM28, FOXRED1, MRPS15, VIPAS39, TBC1D9, AVL9, H3-3A,
CDCA5, CTSC, SEC23A, WIZ, DLD, ZNF317, CAPNS1, SOD2, LENG8, CBY1, LYPLA2, DDX19B, ZNRF1, TMEM41B, DGKA, RPL17, LIPT1, PKNOX1, DMAC2L, TFIP11, ROR2, C11orf65, PPP4R3B, SNX13, FHOD1,
KIFC1, PPID, RBM34, DUSP28, INTS4, ACTR8, OTUB1, CDV3, SIRAL1, PUF60, UBA6, TAS2R14, ZDHHC24, DNAJA1, PMEL, SMIM26, DUS1L, WDR7, CCDC138, PDE4C, PSMC2, RMND1, KCTD21, NFIA, PAPOLA,
SINHCAF, ZNF621, AHSA2P, RPL35, CIRSR, SYNJ2, AAGAB, LMNA, MRPS27, CAND1, LNPEP, IKBIP, TRAK1, SEC62, GRHPR, PRR11, ZFP91-CNTF, BLOC1S1, PHOSPHO2, ADCK1, RNF181, LRP6, RPL27, H2AC11, HELQ,
PMPCB, PNKD, SNAPIN, WDR37, TEP1, TAF15, TM2D2, WDR31, DDX50, COX6B1, CFL1, ALDOA, ETS2, ANKRD40CL, MLLT3, ATG4C, SCAP, PIM1, ADK, NAGPA, ARRDC4, PNPLA6, ATG10
